Organism: Danio rerio
Source: Alliance of Genome Resources curated wild-type expression
Aspect: zebrafish anatomy

Genes expressed here (1):
- xgb (x globin): (Adult, immunohistochemistry) PMID:21949889

Structure: dorsal root
The afferent sensory portion of the spinal nerve root.
Identifier: ZFA:0000652
Synonyms: radix dorsalis
Parent terms: is a anatomical entity; is a portion of tissue; part of spinal nerve root
